Gene set: PMC10025425-mmc3.xlsx-TLK2 WH-gene TLK2
Species: Homo sapiens
Database: Enrichr library Rummagene kinases
Study: PMC10025425
Set type: gene sets mined from supplementary tables of open-access papers
Resource: https://rummagene.com/

Genes (72):
ACTB, ADAMTSL5, AGAP1, ARGLU1, ATP5F1C, ATP5MC1, BCAR1, CENPV, CSTF2, DCX, DYNC1H1, EEF1A2, ENTR1, EPB41L3, GAPDH, H1-0, H1-10, H1-5, H2AJ, HNRNPM, HSPA9, IGF2BP1, IGF2BP3, INA, ISCU,
KIAA1217, KRT1, KRT10, KRT2, KRT5, KRT9, LAMA2, LAMB1, LAMC1, MAP2, MATR3, NEFL, NEFM, PCCA, PIGR, PRPH, RNF214, RPL17, RPL21, RPL23, RPL23A, RPL28, RPL29, RPL31, RPL36A,
RPL36AL, RPL37, RPS13, RPS14, RPS16, RPS18, RPS19, RPS2, RPS23, RPS25, RPS3, RPS4X, RPS7, SRP9, SRRM2, TCOF1, TLK2, TMPRSS4, TOGARAM1, TUBA1B, VIM, ZCCHC17
